16652140-Table1
Homo sapiens, Harmonizome dataset GeneSigDB Published Gene Signatures

Study: PMID:16652140
Link: http://genesigdb.org/genesigdb/signaturedetail.jsp?signatureId=16652140-Table1
Set type: PubMedID
Association: gene-PubMedID associations by PubMedID of publication reporting gene signature
Measurement: association by data aggregation

Genes (34):
SAMSN1 IGFBP7 LYZ ALDH3B1 OS9 AZU1 IFI16 ALOX5AP CTSG CD302 ICAM3 CSF3R DUSP6 ECM1 NKG7 BAALC BPI MTSS1 ITM2C BTG1 SPCS3 EDIL3 ATG16L2 ARL15 LCP1
GCA SLA ELK3 ADAM12 FOSL2 LAPTM5 SLC2A3 TSPAN7 IL6R
